PSMD10 (Homo sapiens): relations recorded in curated interaction databases

PSMD10 interacts with AAR2 (BioGRID) [PMID 28515276]; ABRAXAS2 (IntAct) [PMID 19214193]; ACLY (BioGRID) [PMID 35831314]; ACTB (BioGRID) [PMID 35831314]; ADAMTS18 (BioGRID) [PMID 28514442]; ADRM1 (IntAct/BioGRID) [PMID 26186194, 27114451, 28514442, 33961781, 35831314]; AGPAT1 (BioGRID) [PMID 33961781]; AGTR1 (IntAct/BioGRID) [PMID 28298427]; AIFM1 (BioGRID) [PMID 35831314]; ALB (BioGRID) [PMID 15174051]; ALDH2 (BioGRID) [PMID 26186194, 28514442]; ALDH3A1 (BioGRID) [PMID 28514442]; AMBRA1 (BioGRID) [PMID 25499913]; APOA1 (BioGRID) [PMID 15174051]; ARHGDIA (BioGRID) [PMID 20628200]; ARL2BP (BioGRID) [PMID 33961781]; ASCC1 (BioGRID) [PMID 26186194, 28514442]; ATG12 (BioGRID) [PMID 25905985]; ATG5 (BioGRID) [PMID 25905985]; ATG7 (BioGRID) [PMID 25905985]; ATP5MF (BIND) [PMID 16023600]; BABAM1 (IntAct) [PMID 19214193]; BAG1 (BioGRID) [PMID 33961781]; BAG3 (BioGRID) [PMID 23824909]; BAP1 (BioGRID) [PMID 35446349].
PSMD10 interacts with BECN1 (BioGRID) [PMID 25905985]; C18orf21 (BioGRID) [PMID 33961781]; CA8 (BioGRID) [PMID 26186194, 28514442]; CAPZB (BioGRID) [PMID 35831314]; CCDC74A (BioGRID) [PMID 33961781]; CCDC74B (IntAct/BioGRID) [PMID 26186194, 28514442, 33961781]; CCDC82 (BioGRID) [PMID 28514442]; CCDC92 (IntAct/BioGRID) [PMID 26186194, 28514442, 33961781]; CCNA2 (BioGRID) [PMID 33961781]; CCND2 (BioGRID) [PMID 11900540]; CCNF (BioGRID) [PMID 36114006]; CCR1 (BioGRID) [PMID 33961781]; CCT5 (BioGRID) [PMID 35271311]; CCT6A (BioGRID) [PMID 35271311]; CCT8 (BioGRID) [PMID 35831314]; CDK15 (BioGRID) [PMID 28514442, 33961781]; CDK4 (BioGRID/HPRD) [PMID 11779854, 11900540, 17881001]; CDK5RAP3 (BioGRID) [PMID 17353931]; CEBPA (BioGRID) [PMID 30109252]; CELF1 (BioGRID) [PMID 30109252]; CERS3 (BioGRID) [PMID 33961781]; CFTR (IntAct) [PMID 36012204]; CIR1 (BioGRID) [PMID 33961781]; CLEC16A (BioGRID) [PMID 36538041]; CLIC1 (IntAct/BioGRID) [PMID 24338975].
PSMD10 interacts with COPS2 (IntAct) [PMID 19214193]; COPS3 (IntAct) [PMID 19214193]; COPS4 (IntAct) [PMID 19214193]; COPS5 (IntAct) [PMID 19214193]; COPS6 (IntAct) [PMID 19214193]; COPS7A (IntAct) [PMID 19214193]; COPS8 (IntAct) [PMID 19214193]; CSDE1 (BioGRID) [PMID 35831314]; CUL3 (BioGRID) [PMID 35563538]; DDAH1 (IntAct/BioGRID) [PMID 24338975]; DDB1 (IntAct/BioGRID) [PMID 19214193, 35831314]; DDI2 (BioGRID) [PMID 27114451]; DDX19B (BioGRID) [PMID 26186194, 28514442]; DDX31 (BioGRID) [PMID 28514442, 33961781]; DDX39B (BioGRID) [PMID 32989256]; DDX5 (BioGRID) [PMID 35831314]; DHFR (HPRD) [PMID 18451149]; DHX15 (BioGRID) [PMID 35831314]; DLD (IntAct/BioGRID) [PMID 29128334]; DNAJA1 (BioGRID) [PMID 35831314]; DOK2 (IntAct/BioGRID) [PMID 17353931]; DPF3 (BioGRID) [PMID 26582913]; DUSP12 (BioGRID) [PMID 27432908]; DUSP22 (BioGRID) [PMID 27432908]; DUSP8 (BioGRID) [PMID 27432908].
PSMD10 interacts with DUSP9 (BioGRID) [PMID 27432908]; DYNC1H1 (BioGRID) [PMID 35831314]; DYNC1I2 (BioGRID) [PMID 35831314]; EBF2 (BioGRID) [PMID 33961781]; EED (BioGRID) [PMID 24457600]; EEF1A2 (BioGRID) [PMID 33961781]; EEF1D (BioGRID) [PMID 22863883]; EGFL8 (BioGRID) [PMID 33961781]; EGFR (BioGRID) [PMID 23956138, 28065597]; ELOVL1 (IntAct/BioGRID) [PMID 17353931]; EMC4 (BioGRID) [PMID 33961781]; ENC1 (BioGRID) [PMID 33961781]; EP300 (BioGRID) [PMID 25400040]; EPRS1 (BioGRID) [PMID 35831314]; FANCD2 (BioGRID) [PMID 31180492]; FASN (BioGRID) [PMID 35831314]; FCN1 (BioGRID) [PMID 33961781]; FKBP14 (BioGRID) [PMID 33961781]; FLNA (BioGRID) [PMID 35831314]; FNDC1 (BioGRID) [PMID 33961781]; FNDC5 (BioGRID) [PMID 33961781]; FOXN3 (BioGRID) [PMID 33961781]; FOXO1 (BioGRID) [PMID 36964488]; FTH1 (BioGRID) [PMID 28514442]; FUNDC2 (BioGRID) [PMID 33961781].
PSMD10 interacts with GABPA (BioGRID) [PMID 33961781]; GEMIN5 (BioGRID) [PMID 35831314]; GNG10 (BioGRID) [PMID 33961781]; GNG8 (BioGRID) [PMID 33961781]; GOLGA4 (BioGRID) [PMID 35831314]; GOT1 (BioGRID) [PMID 33961781]; GRSF1 (IntAct/BioGRID) [PMID 24338975]; GSPT1 (BioGRID) [PMID 35831314]; GTF2B (BioGRID) [PMID 26186194, 28514442]; H2BC10 (IntAct/BioGRID) [PMID 17353931]; H2BC4 (IntAct/BioGRID) [PMID 17353931]; H2BC6 (IntAct/BioGRID) [PMID 17353931]; H2BC7 (IntAct/BioGRID) [PMID 17353931]; H2BC8 (IntAct/BioGRID) [PMID 17353931]; HBM (BioGRID) [PMID 28514442, 33961781]; HCN1 (BioGRID) [PMID 33961781]; HDAC1 (BioGRID) [PMID 35831314]; HERC2 (BioGRID) [PMID 33961781]; HIF1A (BioGRID) [PMID 26364616]; HIF1AN (IntAct/DIP/BioGRID) [PMID 17003112, 26972000]; HNF4A (BIND/BioGRID) [PMID 14988562, 30109252]; HNRNPF (BioGRID) [PMID 35831314]; HSF1 (BioGRID) [PMID 25905985, 36339263]; HSP90AA1 (BioGRID) [PMID 24338975]; HSPA1A (IntAct/BioGRID) [PMID 24338975, 35831314].
PSMD10 interacts with HSPA1B (BioGRID) [PMID 35831314]; HSPA4 (BioGRID) [PMID 24338975]; HSPA7 (BioGRID) [PMID 35831314]; HSPA8 (BioGRID) [PMID 35831314]; HSPA9 (BioGRID) [PMID 35831314]; HSPH1 (BioGRID) [PMID 35831314]; HUWE1 (IntAct) [PMID 19214193]; ICE2 (BioGRID) [PMID 26186194, 28514442]; IFI44L (BioGRID) [PMID 30833792]; ILF3 (BioGRID) [PMID 22751105]; IMPDH2 (BioGRID) [PMID 35831314]; IPO5 (BioGRID) [PMID 35831314]; IQGAP1 (BioGRID) [PMID 35831314]; ITGA9 (BioGRID) [PMID 28514442]; ITLN2 (BioGRID) [PMID 33961781]; KARS1 (BioGRID) [PMID 35831314]; KCNK3 (IntAct) [PMID 36012204]; KEAP1 (BioGRID) [PMID 27091842]; KHDC4 (BioGRID) [PMID 28514442]; KIF5B (BioGRID) [PMID 35831314]; KLC1 (BioGRID) [PMID 35831314]; KLK10 (BioGRID) [PMID 33961781]; LARP1 (BioGRID) [PMID 35831314]; LDB1 (IntAct/BioGRID) [PMID 21988832]; LMNA (BioGRID) [PMID 22863883].
PSMD10 interacts with LRPPRC (BioGRID) [PMID 35831314]; LRRC10 (BioGRID) [PMID 33961781]; LRRK2 (IntAct) [PMID 31046837]; LUC7L2 (BioGRID) [PMID 35831314]; MAGEA4 (BIND/IntAct/BioGRID/HPRD) [PMID 12525503]; MAP2K1 (IntAct/BioGRID) [PMID 24338975]; MAP4 (BioGRID) [PMID 35831314]; MAPT (IntAct) [PMID 35063084]; MARS1 (BioGRID) [PMID 35831314]; MATN2 (BioGRID) [PMID 33961781]; MAX (BIND) [PMID 12808131]; MBNL1 (BioGRID) [PMID 33961781]; MDM2 (BIND/BioGRID/HPRD) [PMID 16023600, 17904523, 18332869, 18451149]; MDM4 (HPRD) [PMID 18451149]; MED20 (IntAct/BioGRID) [PMID 25281560]; MED23 (IntAct/BioGRID) [PMID 25281560]; MLH1 (BioGRID) [PMID 20706999]; MTBP (HPRD) [PMID 18451149]; MTDH (BioGRID) [PMID 22199357]; MYC (BIND/BioGRID) [PMID 12808131, 29467282, 35013218]; MYOC (BioGRID) [PMID 16289162]; NCAPD3 (IntAct) [PMID 29028794]; NCK2 (IntAct/BioGRID) [PMID 24338975]; NFKB1 (BioGRID) [PMID 17904523]; NGB (BioGRID) [PMID 31405213].
PSMD10 interacts with NHLRC2 (BioGRID) [PMID 31594818]; NINL (BioGRID) [PMID 26485645]; NOTCH2NLA (BioGRID) [PMID 33961781]; NPB (BioGRID) [PMID 28514442]; NRSN1 (BioGRID) [PMID 33961781]; NUSAP1 (BioGRID) [PMID 35831314]; OARD1 (BioGRID) [PMID 22863883]; OR2A4 (BioGRID) [PMID 33961781]; OSBP (BioGRID) [PMID 35831314]; PAAF1 (IntAct/BioGRID) [PMID 17353931, 19214193, 19490896, 26344197, 33961781, 35271311 and 1 more]; PARD6B (BioGRID) [PMID 35831314]; PBK (BioGRID) [PMID 35831314]; PCNA (BioGRID) [PMID 35831314]; PDE4DIP (BioGRID) [PMID 28514442, 33961781]; PDE6D (BioGRID) [PMID 33961781]; PES1 (BioGRID) [PMID 25825154]; PHF11 (BioGRID) [PMID 33961781]; PHGDH (BioGRID) [PMID 36147463]; PIGT (BioGRID) [PMID 33961781]; PIH1D1 (BioGRID) [PMID 28515276]; PIK3CA (BioGRID) [PMID 34591612]; PINK1 (BioGRID) [PMID 33961781]; PIPSL (BioGRID) [PMID 33961781]; PLEKHA4 (BioGRID) [PMID 31091453]; PLK2 (BioGRID) [PMID 26186194, 28514442].
PSMD10 interacts with PMEPA1 (BioGRID) [PMID 33961781]; POU3F3 (BioGRID) [PMID 33961781]; POU5F1 (BioGRID) [PMID 22387393]; PPP1CB (BioGRID) [PMID 35831314]; PPP2R2B (BioGRID) [PMID 33961781]; PRKN (BioGRID) [PMID 23503661, 35256949, 35509820, 35987950]; PRKX (BioGRID) [PMID 33961781]; PRPF8 (BioGRID) [PMID 28515276]; PRPSAP2 (BioGRID) [PMID 22863883]; PSAT1 (IntAct/BioGRID) [PMID 21988832]; PSMA1 (BioGRID) [PMID 35831314]; PSMA2 (BioGRID) [PMID 35831314]; PSMA3 (BioGRID) [PMID 35831314]; PSMA4 (BioGRID) [PMID 35831314]; PSMA5 (BioGRID) [PMID 35831314]; PSMA6 (BioGRID) [PMID 35831314]; PSMA7 (IntAct/BioGRID) [PMID 19214193, 35831314]; PSMB1 (BioGRID) [PMID 35831314]; PSMB2 (BioGRID) [PMID 35831314]; PSMB3 (BioGRID) [PMID 35831314]; PSMB4 (BioGRID) [PMID 35831314]; PSMB5 (BioGRID) [PMID 35831314]; PSMB6 (BioGRID) [PMID 35831314]; PSMB7 (BioGRID) [PMID 35831314]; PSMB8 (BioGRID) [PMID 35831314].
PSMD10 interacts with PSMC1 (IntAct/BioGRID) [PMID 17353931, 19214193, 19490896, 22939629, 26186194, 26344197 and 4 more]; PSMC2 (IntAct/BioGRID) [PMID 17353931, 19214193, 19490896, 22939629, 26186194, 26344197 and 4 more]; PSMC3 (IntAct/BioGRID) [PMID 17353931, 19214193, 19490896, 22939629, 26186194, 26344197 and 3 more]; PSMC4 (BIND/IntAct/BioGRID/HPRD) [PMID 11779854, 12525503, 16023600, 16189514, 17353931, 19214193 and 12 more]; PSMC5 (IntAct/BioGRID) [PMID 17353931, 19214193, 19490896, 22939629, 26344197, 28292943 and 4 more]; PSMC6 (IntAct/BioGRID) [PMID 17353931, 19490896, 22939629, 26344197, 33961781, 35271311 and 1 more]; PSMD1 (IntAct/BioGRID) [PMID 17353931, 19214193, 19490896, 22939629, 33961781, 35271311 and 1 more]; PSMD11 (IntAct/BioGRID) [PMID 17353931, 19214193, 19490896, 22939629, 26344197, 33961781 and 2 more]; PSMD12 (IntAct/BioGRID) [PMID 17353931, 19214193, 19490896, 22939629, 28292943, 28514442 and 3 more]; PSMD13 (IntAct/BioGRID) [PMID 19490896, 22939629, 26344197, 33961781, 35271311, 35831314]; PSMD14 (IntAct/BioGRID) [PMID 17323924, 19214193, 19412159, 19615732, 22939629, 26344197 and 6 more]; PSMD2 (IntAct/BioGRID) [PMID 17353931, 19214193, 22939629, 26344197, 33961781, 35271311 and 1 more]; PSMD3 (IntAct/BioGRID) [PMID 17353931, 19214193, 22939629, 26344197, 33961781, 35271311 and 1 more]; PSMD4 (IntAct/BioGRID) [PMID 17353931, 19349277, 22939629, 26344197, 27114451, 33961781 and 2 more]; PSMD5 (IntAct/BioGRID) [PMID 19214193, 28514442, 33961781, 35831314]; PSMD6 (IntAct/BioGRID) [PMID 17353931, 19214193, 19490896, 22939629, 26344197, 33961781 and 2 more]; PSMD7 (IntAct/BioGRID) [PMID 17353931, 19214193, 19615732, 22939629, 26186194, 26344197 and 3 more]; PSMD8 (BioGRID) [PMID 22939629, 26344197, 33961781, 35271311, 35831314]; PSMD9 (BioGRID) [PMID 33961781, 35831314]; PSME1 (BioGRID) [PMID 35831314]; PSME2 (BioGRID) [PMID 35831314]; PTDSS1 (BioGRID) [PMID 33961781]; PTPN2 (IntAct/BioGRID) [PMID 27880917, 28675297, 33961781]; RAD23B (BioGRID) [PMID 27114451]; RAD50 (BioGRID) [PMID 35831314].
PSMD10 interacts with RB1 (IntAct/BioGRID/HPRD) [PMID 10613832, 11900540, 12525503, 18451149, 30109252]; RELA (BioGRID) [PMID 17904523, 18040287]; RGPD5 (BioGRID) [PMID 33961781]; RGPD6 (BioGRID) [PMID 33961781]; RGPD8 (BioGRID) [PMID 33961781]; RHBDD1 (BioGRID) [PMID 33961781]; RHOA (BioGRID) [PMID 20628200]; RIBC1 (BioGRID) [PMID 33961781]; RIPPLY3 (BioGRID) [PMID 33961781]; RITA1 (BioGRID) [PMID 35701858]; RNF11 (BioGRID) [PMID 23751493]; RNF20 (IntAct) [PMID 19214193]; RNF25 (BioGRID) [PMID 28514442]; RNF7 (BioGRID) [PMID 35831314]; RPIA (BioGRID) [PMID 33961781]; RPS14 (BioGRID) [PMID 35831314]; RPS20 (BioGRID) [PMID 35831314]; RPS6KB1 (BioGRID) [PMID 35831314]; RRP1B (BioGRID) [PMID 19710015]; RUVBL2 (BioGRID) [PMID 35831314]; S100A2 (BioGRID) [PMID 35831314]; SARAF (BioGRID) [PMID 33961781]; SCGB1D1 (BioGRID) [PMID 33961781]; SEC22B (BioGRID) [PMID 33961781]; SEM1 (IntAct/BioGRID) [PMID 16239144, 24811749, 35271311].
PSMD10 interacts with SERTAD1 (BioGRID) [PMID 33961781]; SFXN4 (BioGRID) [PMID 33961781]; SINHCAF (BioGRID) [PMID 28514442]; SLC25A6 (BioGRID) [PMID 33961781]; SLK (BioGRID) [PMID 35831314]; SMARCD1 (BioGRID) [PMID 21988832]; SMS (BioGRID) [PMID 35831314]; SNRPB2 (BioGRID) [PMID 22863883]; SQSTM1 (BioGRID) [PMID 22863883]; SSBP2 (BioGRID) [PMID 33961781]; SSUH2 (BioGRID) [PMID 33961781]; ST6GALNAC6 (BioGRID) [PMID 33961781]; STRAP (BioGRID) [PMID 35831314]; STX17 (BioGRID) [PMID 33961781]; SUN2 (BioGRID) [PMID 30833792]; TANK (BioGRID) [PMID 30561431]; TBC1D22B (BioGRID) [PMID 28514442, 33961781]; TIMM10 (BioGRID) [PMID 33961781]; TIPARP (BioGRID) [PMID 35439318]; TMEM31 (BioGRID) [PMID 33961781]; TNIP1 (BioGRID) [PMID 36898370]; TP53 (BioGRID) [PMID 16023600]; TRIM14 (BioGRID) [PMID 29053956]; TRIM25 (BioGRID) [PMID 29117863]; TRIM28 (BioGRID) [PMID 35831314].
PSMD10 interacts with TRIM67 (BioGRID) [PMID 36215168]; TULP3 (BioGRID) [PMID 33187986]; TWF1 (BioGRID) [PMID 33961781]; U2AF2 (BioGRID) [PMID 35831314]; UBC (BioGRID) [PMID 16196087, 28190767]; UBE2U (BioGRID) [PMID 33961781]; UBE3A (BioGRID) [PMID 22645313, 29426014, 33961781]; UBLCP1 (BioGRID) [PMID 28539385]; UCHL5 (IntAct/BioGRID) [PMID 19490896, 19615732, 26186194, 28514442, 33961781, 34761751 and 1 more]; UFL1 (BioGRID) [PMID 32807901]; UGT1A10 (BioGRID) [PMID 26186194, 28514442]; UPK1A (BioGRID) [PMID 33961781]; UPP1 (BioGRID) [PMID 33961781]; USP14 (IntAct/BioGRID) [PMID 19615732, 30425250, 31740976]; USP9Y (IntAct) [PMID 19214193]; VCP (BioGRID) [PMID 35831314]; VIRMA (BioGRID) [PMID 29507755]; WWP2 (BioGRID) [PMID 22387393]; YAP1 (BioGRID) [PMID 31678253]; ZDHHC5 (IntAct) [PMID 31402609]; ZFAND2B (BioGRID) [PMID 26186194]; ZNF550 (BioGRID) [PMID 33961781]; ZRANB1 (BioGRID) [PMID 35944360]; ZSCAN20 (BioGRID) [PMID 26186194, 28514442, 33961781]; ZW10 (BioGRID) [PMID 22863883].
PSMD10 is in a complex with PSMA1 (CORUM) [PMID 11676531]; PSMA2 (CORUM) [PMID 11676531]; PSMA3 (CORUM) [PMID 11676531]; PSMA4 (CORUM) [PMID 11676531]; PSMA5 (CORUM) [PMID 11676531]; PSMA6 (CORUM) [PMID 11676531]; PSMA7 (CORUM) [PMID 11676531]; PSMB1 (CORUM) [PMID 11676531]; PSMB2 (CORUM) [PMID 11676531]; PSMB3 (CORUM) [PMID 11676531]; PSMB4 (CORUM) [PMID 11676531]; PSMB5 (CORUM) [PMID 11676531]; PSMB6 (CORUM) [PMID 11676531]; PSMB7 (CORUM) [PMID 11676531]; PSMC1 (CORUM) [PMID 9148964, 11676531]; PSMC2 (CORUM) [PMID 9148964, 11676531]; PSMC3 (CORUM) [PMID 9148964, 11676531]; PSMC4 (CORUM) [PMID 9148964, 11676531]; PSMC5 (CORUM) [PMID 9148964, 11676531]; PSMC6 (CORUM) [PMID 9148964, 11676531]; PSMD1 (CORUM) [PMID 9148964, 11676531]; PSMD11 (CORUM) [PMID 9148964, 11676531]; PSMD12 (CORUM) [PMID 9148964, 11676531]; PSMD13 (CORUM) [PMID 9148964, 11676531]; PSMD14 (CORUM) [PMID 9148964, 11676531].
PSMD10 is in a complex with PSMD2 (CORUM) [PMID 9148964, 11676531]; PSMD3 (CORUM) [PMID 9148964, 11676531]; PSMD4 (CORUM) [PMID 9148964, 11676531]; PSMD5 (CORUM) [PMID 9148964, 11676531]; PSMD6 (CORUM) [PMID 9148964, 11676531]; PSMD7 (CORUM) [PMID 9148964, 11676531]; PSMD8 (CORUM) [PMID 9148964, 11676531]; PSMD9 (CORUM) [PMID 9148964, 11676531]; PSME1 (CORUM) [PMID 11676531]; PSME2 (CORUM) [PMID 11676531].